GO term: snRNA 3'-end processing
Species: Caenorhabditis elegans
Database: Gene Ontology annotations
Description: Any process involved in forming the mature 3' end of an snRNA molecule.
Identifier: GO:0034472
Synonyms: snRNA 3' end processing
Parent terms: is a snRNA processing; is a RNA 3'-end processing
Child terms with annotated genes: U1 snRNA 3'-end processing (3); U2 snRNA 3'-end processing (1); U4 snRNA 3'-end processing (8); U5 snRNA 3'-end processing (3); U6 snRNA 3'-end processing (1)
Aspect: biological process
Evidence codes: IBA biological aspect of ancestor; IEA electronic annotation

Genes annotated directly (1):
- ints-8 (INTegrator complex Subunit homolog): involved in, IEA; IBA

Genes annotated directly: involved in, IBA (9):
ints-7, F53H1.4, ints-4, ints-2, ints-6, ints-9, ints-5, ints-1, parn-2

Further genes annotated to more specific terms (9):
- crn-5 (Exosome complex component RRP46 homolog)
- exos-2 (Exosome complex component RRP4 homolog)
- exos-3 (Exosome complex component RRP40)
- exos-4.1 (Putative exosome complex component RRP41)
- exos-4.2 (Exoribonuclease phosphorolytic domain-containing protein)
- exos-7 (Ribosomal RNA-processing protein 42)
- exos-8 (Ribosomal RNA-processing protein 43)
- exos-9 (Exosome complex component RRP45)
- usip-1 (U6 snRNA-specific terminal uridylyltransferase)
